Transcription factor: ATF2 (activating transcription factor 2)
Species: Homo sapiens
Database: ChEA3 tissue library, pancreas
Content: genes co-expressed with the factor in samples of this tissue

Co-expressed genes (300):
PJA2 LYSMD3 WDR47 STAM2 PPP4R3B CHM TRIM23 FBXL4 HCFC2 SNX13 TRAPPC8 PTEN SACM1L DNAJC6 ZBTB41 EPS15 VPS54 PRKAR1A UBR3 DCUN1D4 ARFGEF2 TRAPPC11 PUM2 SKIC3 AKAP11
DCTN4 RAB3GAP1 EFR3A DMXL1 LNPK EXOC2 WDR7 NSF LMBRD2 RPRD1A SRBD1 CLCN3 G3BP2 SOS2 AKT3 KLHDC10 EXOC5 STXBP5 ZNF510 SPAST RANBP2 SMARCA5 HEATR5B KLHL2 RAB3GAP2
PPP1CB ATP6V1A ATP7A GRK3 DENND4C YTHDF3 VPS41 SPOPL TNKS2 DDX6 ZNF81 ZDHHC2 ZNF25 VIRMA ZFYVE9 WASHC4 COG6 LRBA FNDC3A RC3H2 KLHL8 SMAD4 ZNF41 AFTPH PIKFYVE
RAPGEF6 USO1 ZHX1 KIDINS220 MSANTD4 GTF2A1 USP34 ARFGEF1 LIG4 PIGN TBC1D23 KAT2B CPNE3 SOCS4 ZNF148 TMEM170B ZFR PAFAH1B1 UBR1 ZBTB6 PREPL CHIC1 ZMYND11 SCAMP1 ANKRD13C
BTRC METTL14 HIPK3 CHUK ATP8A1 SUCO CREB1 ARL15 KDM4C MTMR7 EFL1 CLCN4 TMEM263 FBXL3 CEP120 PTK2 TMED8 SGMS1 CSDE1 SEC22B MYO5A IPMK FAM120B GPRASP3 ZZZ3
NCOA4 MED23 DYRK3 UBE2W ATP6V1B2 TRIM37 CERS6 SLC39A9 MTMR6 NBEA SOCS5 RAB30 GOLM2 PPP3CB ZNF654 MANEA ZNF24 MSL2 MEGF9 CAPN7 ZDHHC21 TSPYL5 KATNAL1 ARCN1 APPL1
SETX PPM1A FBXO30 ATP10D GOPC CLTC EIF4B VPS37A NR3C2 UHMK1 ZBTB33 NRCAM RANBP6 LCORL SSR1 RRM2B TMOD2 MAPRE1 UBQLN1 EPB41L3 WDR48 SLC4A10 CCNT1 NPTN TASOR
TTC21B FAM114A2 EXOC8 AP1G1 PLCL2 GCC1 ATP6V1C1 ELP1 ECPAS MGAT4A DHX40 EPB41L5 CPD PRKACB SPTY2D1 TNKS BBS9 RAD17 RCAN3 SYT4 OR2C3 MFAP3 MARCHF7 GPR158 SNAP91
DCLRE1A DIP2B CASD1 STAG1 AP5M1 CGGBP1 COPB2 SHOC2 SERINC3 VCPIP1 UFL1 AFF4 MAP2K4 POLR2M RABEP1 RNF6 MIGA1 RMND5A ZRANB1 C2CD5 ARHGEF12 TRMT1L EDEM3 FBXO38 ZNF322
TAOK1 GZF1 CRNKL1 SMCR8 PRKD3 VPS50 PANK3 PTAR1 ZXDA GFPT1 KLHL12 FAM169A GPR180 GNA13 ATP2C1 DMXL2 SESN1 PHTF2 SPART CRKL CLASP2 ZNF132 OCRL BTBD3 RNF14
SIK2 SMAD5 ABCD3 SYNJ1 DENND11 PARM1 GDAP1 COPB1 APC ACTR8 PEG3 CREBL2 ENPP4 RAB9B CAND1 USP25 ZNF252P GNG2 LMAN1 KIAA0232 EIF4E3 TRIQK NAA30 ARFIP1 RNF111
NUP58 BRAF MIER3 CLIP4 PDS5A SAMTOR TTBK2 APPBP2 POLR2B LPGAT1 MEI4 FNIP1 TOM1L1 RPS6KC1 IGIP MKLN1 ASCC3 KIFAP3 UBE3C KDM7A GPD2 FAM135A AGFG1 ZNF484 BBS7
